GO term: regulation of miRNA transcription
Species: Homo sapiens
Database: Gene Ontology annotations
Description: Any process that modulates the frequency, rate or extent of microRNA (miRNA) gene transcription.
Identifier: GO:1902893
Synonyms: regulation of microRNA gene transcription; regulation of miRNA gene transcription; regulation of pri-miRNA transcription by RNA polymerase II; regulation of pri-miRNA transcription from RNA polymerase II promoter; regulation of primary miRNA gene transcription
Parent terms: is a regulation of DNA-templated transcription; is a regulation of miRNA metabolic process
Regulates: regulates miRNA transcription
Child terms with annotated genes: negative regulation of miRNA transcription (27); positive regulation of miRNA transcription (56)
Aspect: biological process
Evidence codes: IC inferred by curator; IMP mutant phenotype

Genes annotated directly (1):
- SMAD3 (SMAD family member 3): involved in, IC (has input RNAcentral:URS0000272A3D_9606) PMID:25605017

Shown not to apply (3):
- TGFB1 (transforming growth factor beta 1)
- BMP4 (bone morphogenetic protein 4)
- DDX5 (DEAD-box helicase 5): involved in, IMP PMID:18548003

Further genes annotated to more specific terms (74):
- TWIST1 (twist family bHLH transcription factor 1)
- APLN (apelin)
- GNL3 (G protein nucleolar 3)
- BMP4 (bone morphogenetic protein 4)
- VEGFA (vascular endothelial growth factor A)
- GATA2 (GATA binding protein 2)
- NFIB (nuclear factor I B)
- STAT3 (signal transducer and activator of transcription 3)
- FOXO3 (forkhead box O3)
- SMAD6 (SMAD family member 6)
- FOXA1 (forkhead box A1)
- IL6 (interleukin 6)
- GATA4 (GATA binding protein 4)
- TP53 (tumor protein p53)
- TERT (telomerase reverse transcriptase)
- NFATC4 (nuclear factor of activated T cells 4)
- FOS (Fos proto-oncogene, AP-1 transcription factor subunit)
- YY1 (YY1 transcription factor)
- MYOCD (myocardin)
- SRF (serum response factor)
- EGFR (epidermal growth factor receptor)
- GATA3 (GATA binding protein 3)
- NOTCH2 (notch receptor 2)
- PPARG (peroxisome proliferator activated receptor gamma)
- SOX9 (SRY-box transcription factor 9)
- BMPR1A (bone morphogenetic protein receptor type 1A)
- SMAD4 (SMAD family member 4)
- NCOR1 (nuclear receptor corepressor 1)
- HIF1A (hypoxia inducible factor 1 subunit alpha)
- TGFB1 (transforming growth factor beta 1)
- PPARD (peroxisome proliferator activated receptor delta)
- IL10 (interleukin 10)
- SREBF2 (sterol regulatory element binding transcription factor 2)
- WT1 (WT1 transcription factor)
- RELA (RELA proto-oncogene, NF-kB subunit)
- ATOH8 (atonal bHLH transcription factor 8)
- POU2F1 (POU class 2 homeobox 1)
- FOSL1 (FOS like 1, AP-1 transcription factor subunit)
- LILRB4 (leukocyte immunoglobulin like receptor B4)
- ZNF512B (zinc finger protein 512B)
- SPI1 (Spi-1 proto-oncogene)
- TNF (tumor necrosis factor)
- AGT (angiotensinogen)
- ETS1 (ETS proto-oncogene 1, transcription factor)
- SMAD1 (SMAD family member 1)
- RARA (retinoic acid receptor alpha)
- AR (androgen receptor)
- TEAD1 (TEA domain transcription factor 1)
- NR3C1 (nuclear receptor subfamily 3 group C member 1)
- MRTFA (myocardin related transcription factor A)
- NFATC3 (nuclear factor of activated T cells 3)
- APP (amyloid beta precursor protein)
- PRL (prolactin)
- MYCN (MYCN proto-oncogene, bHLH transcription factor)
- MYB (MYB proto-oncogene, transcription factor)
- ESR1 (estrogen receptor 1)
- NOTCH3 (notch receptor 3)
- EGR1 (early growth response 1)
- MYC (MYC proto-oncogene, bHLH transcription factor)
- BMP2 (bone morphogenetic protein 2)
- PAX6 (paired box 6)
- POU5F1 (POU class 5 homeobox 1)
- PPARA (peroxisome proliferator activated receptor alpha)
- PDGFB (platelet derived growth factor subunit B)
- NGFR (nerve growth factor receptor)
- KLF4 (KLF transcription factor 4)
- NCOR2 (nuclear receptor corepressor 2)
- REST (RE1 silencing transcription factor)
- SMARCA4 (SWI/SNF related BAF chromatin remodeling complex subunit ATPase 4)
- TGFB2 (transforming growth factor beta 2)
- SREBF1 (sterol regulatory element binding transcription factor 1)
- JUN (Jun proto-oncogene, AP-1 transcription factor subunit)
- FGF2 (fibroblast growth factor 2)
- MRTFB (myocardin related transcription factor B)
